Disease: visual impairment and progressive phthisis bulbi
Species: Caenorhabditis elegans
Database: Alliance of Genome Resources disease annotations
Description: An eye disease that is characterized by poor vision at birth, with development of bilateral phthisis by adulthood and that has material basis in homozygous mutation in the MARK3 gene on chromosome 14q3.
Identifier: DOID:0070356
Synonyms: MARK3-RELATED CONDITION; VIPB
Parent terms: is a autosomal recessive disease; is a Vision Disorders
Evidence codes: IEA electronic annotation

Associated genes (1):
- par-1 (Serine/threonine-protein kinase par-1): implicated via orthology, IEA based on MARK3 (Hsa), par-1 (Dme)
